# negative regulation of cargo loading into COPII-coated vesicle (GO:1901303)

Organism: Mus musculus
Source: miEAA, GO Annotations indirect mature

microRNAs (3):
mmu-miR-29a-3p mmu-miR-29b-3p mmu-miR-29c-3p
